Organism: Mus musculus
Source: Alliance of Genome Resources disease annotations
Evidence codes: IEA electronic annotation

Associated genes (1):
- Opa1 (OPA1, mitochondrial dynamin like GTPase): implicated via orthology, IEA based on MGM1 (Sce); IEA based on OPA1 (Hsa)

Disease: Behr syndrome
A nervous system disease characterized by early-onset optic atrophy, ataxia, pyramidal signs, spasticity, and intellectual disability that has material basis in homozygous or compound heterozygous mutation in the OPA1 gene on chromosome 3q29.
Identifier: DOID:0111580
Synonyms: ABORTIVE CEREBELLAR ATAXIA; Abortive cerebellar ataxia (BEHRS); BEHRS; infantile hereditary optic atrophy, Behr complicated form of; infantile hereditary optic atrophy, with neurologic abnormalities; optic atrophy in early childhood, associated with ataxia, spasticity, mental retardation, and posterior column sensory loss
Parent terms: is a autosomal recessive disease; is a intellectual disability; is a syndrome; is a optic atrophy; is a Hearing Loss; is a Ataxia; is a Spasm
